DPF3 (Homo sapiens): relations recorded in curated interaction databases

DPF3 interacts with ACTB (IntAct) [PMID 18765789]; ACTC1 (BioGRID) [PMID 24981860]; ACTL6A (IntAct/BioGRID) [PMID 18765789, 24981860, 26186194, 28514442, 33961781, 35945219]; ACTL6B (IntAct/BioGRID) [PMID 26186194, 28514442, 33961781]; AGMAT (IntAct/BioGRID) [PMID 26186194, 28514442, 33961781]; AHSA1 (BioGRID) [PMID 26582913]; AIFM1 (BioGRID) [PMID 26582913]; ARID1A (IntAct/BioGRID) [PMID 18765789, 24981860, 26186194, 26344197, 28514442, 33961781 and 2 more]; ARID1B (IntAct/BioGRID) [PMID 18765789, 24981860, 26186194, 26344197, 28514442, 33961781]; ARID2 (IntAct/BioGRID) [PMID 24981860, 26186194, 28514442, 33961781]; ASF1B (BioGRID) [PMID 35945219]; BCL7A (IntAct/BioGRID) [PMID 24981860, 26186194, 28514442, 33961781]; BCL7B (IntAct/BioGRID) [PMID 26186194, 28514442, 33961781]; BCL7C (IntAct/BioGRID) [PMID 24981860, 26186194, 28514442, 33961781]; BICRA (BioGRID) [PMID 24981860]; BRD7 (IntAct/BioGRID) [PMID 24981860, 26186194, 28514442, 33961781]; BRD9 (BioGRID) [PMID 24981860]; CFTR (IntAct) [PMID 35156780]; COMMD3 (BioGRID) [PMID 35945219]; CSNK1A1 (BioGRID) [PMID 35945219]; CSNK2A1 (BioGRID) [PMID 26582913]; CSNK2A2 (BioGRID) [PMID 26582913]; CSNK2B (BioGRID) [PMID 26582913]; CTPS1 (BioGRID) [PMID 35945219]; DBT (BioGRID) [PMID 35945219].
DPF3 interacts with DCX (IntAct/BioGRID) [PMID 28514442, 33961781]; DDIT3 (BioGRID) [PMID 30962207]; DNAJB4 (BioGRID) [PMID 35945219]; DPF1 (BioGRID) [PMID 24981860, 33961781]; DPF2 (BioGRID) [PMID 24981860]; ECH1 (IntAct) [PMID 29426014]; ECI2 (IntAct) [PMID 29426014]; EEF1A2 (BioGRID) [PMID 26582913]; EP300 (BioGRID) [PMID 35945219]; ERG (IntAct/BioGRID) [PMID 35140242]; ETV7 (IntAct/BioGRID) [PMID 35140242]; H3-3A (BioGRID) [PMID 27402533]; H3-3B (BioGRID) [PMID 27402533]; H3-4 (BioGRID) [PMID 27402533]; H3-5 (BioGRID) [PMID 27402533]; H3C1 (IntAct/BioGRID) [PMID 27402533]; H3C10 (IntAct/BioGRID) [PMID 27402533]; H3C11 (IntAct/BioGRID) [PMID 27402533]; H3C12 (IntAct/BioGRID) [PMID 27402533]; H3C13 (BioGRID) [PMID 27402533]; H3C14 (BioGRID) [PMID 27402533]; H3C15 (BioGRID) [PMID 27402533]; H3C2 (IntAct/BioGRID) [PMID 27402533]; H3C3 (IntAct/BioGRID) [PMID 27402533]; H3C4 (IntAct/BioGRID) [PMID 27402533].
DPF3 interacts with H3C6 (IntAct/BioGRID) [PMID 27402533]; H3C7 (IntAct/BioGRID) [PMID 27402533]; H3C8 (IntAct/BioGRID) [PMID 27402533]; H4C1 (IntAct) [PMID 18765789]; H4C11 (IntAct) [PMID 18765789]; H4C12 (IntAct) [PMID 18765789]; H4C13 (IntAct) [PMID 18765789]; H4C14 (IntAct) [PMID 18765789]; H4C15 (IntAct) [PMID 18765789]; H4C16 (IntAct) [PMID 18765789]; H4C2 (IntAct) [PMID 18765789]; H4C3 (IntAct) [PMID 18765789]; H4C4 (IntAct) [PMID 18765789]; H4C5 (IntAct) [PMID 18765789]; H4C6 (IntAct) [PMID 18765789]; H4C8 (IntAct) [PMID 18765789]; H4C9 (IntAct) [PMID 18765789]; HDGFL2 (BioGRID) [PMID 33961781]; HDGFL3 (BioGRID) [PMID 26582913]; HEY1 (BioGRID) [PMID 26582913]; HIF1AN (IntAct) [PMID 29426014]; HNF4A (BIND) [PMID 14988562]; HSPA1L (BioGRID) [PMID 26582913]; IL6 (IntAct) [PMID 22334708]; LARP7 (BioGRID) [PMID 29845934].
DPF3 interacts with LCN1 (BioGRID) [PMID 35945219]; LMNA (BioGRID) [PMID 35945219]; LYZ (BioGRID) [PMID 35945219]; MAPT (IntAct) [PMID 35063084]; MAX (BIND) [PMID 12808131]; MRPL37 (BioGRID) [PMID 35945219]; MYC (BioGRID) [PMID 35013218]; MYCN (BioGRID) [PMID 35013218]; NEUROD1 (IntAct/BioGRID) [PMID 26186194, 28514442, 33961781]; NFKB1 (BioGRID) [PMID 22334708]; NUDCD1 (IntAct) [PMID 29021621]; PBRM1 (IntAct/BioGRID) [PMID 24981860, 26186194, 28514442, 33961781]; PFKL (BioGRID) [PMID 35945219]; PHF10 (BioGRID) [PMID 24981860]; PSMD10 (BioGRID) [PMID 26582913]; PYGB (BioGRID) [PMID 35945219]; PYGM (BioGRID) [PMID 35945219]; RELA (IntAct/BioGRID) [PMID 22334708]; SMAD4 (BioGRID) [PMID 35945219]; SMARCA2 (IntAct/BioGRID) [PMID 18765789, 22334708, 24981860, 26186194, 26344197, 28514442 and 3 more]; SMARCA4 (IntAct/BioGRID) [PMID 18765789, 22334708, 24981860, 26186194, 26344197, 28514442 and 4 more]; SMARCB1 (IntAct/BioGRID) [PMID 18765789, 22334708, 24981860, 26186194, 26344197, 28514442 and 4 more]; SMARCC1 (IntAct/BioGRID) [PMID 18765789, 22334708, 24981860, 26186194, 26344197, 28514442 and 2 more]; SMARCC2 (IntAct/BioGRID) [PMID 18765789, 24981860, 26186194, 26344197, 28514442, 33961781 and 1 more]; SMARCD1 (IntAct/BioGRID) [PMID 18765789, 22334708, 24981860, 26186194, 28514442, 33961781 and 1 more].
DPF3 interacts with SMARCD2 (IntAct/BioGRID) [PMID 18765789, 24981860, 26186194, 28514442, 33961781, 35945219]; SMARCD3 (IntAct/BioGRID) [PMID 18765789, 24981860, 26186194, 28514442, 33961781, 35945219]; SMARCE1 (IntAct/BioGRID) [PMID 18765789, 24981860, 26186194, 28514442, 33961781, 35945219]; SNIP1 (BioGRID) [PMID 35945219]; SNRNP200 (BioGRID) [PMID 26582913]; SP7 (IntAct/BioGRID) [PMID 35140242]; SS18 (IntAct/BioGRID) [PMID 24981860, 26186194, 28514442, 33961781]; SS18L1 (IntAct/BioGRID) [PMID 24981860, 26186194, 28514442, 33961781]; SS18L2 (BioGRID) [PMID 33961781]; SSX2 (BioGRID) [PMID 24981860, 26186194, 28514442, 33961781]; SSX2B (BioGRID) [PMID 24981860, 26186194, 28514442, 33961781]; STK11IP (BioGRID) [PMID 24981860]; TAF1 (BIND) [PMID 12808131]; TECR (BioGRID) [PMID 26582913]; TEX13B (BioGRID) [PMID 33961781]; TFB1M (BioGRID) [PMID 35945219]; TIMM50 (BioGRID) [PMID 26582913]; TUBA3E (BioGRID) [PMID 26582913]; TUBA4A (BioGRID) [PMID 35945219]; TUBA8 (BioGRID) [PMID 26582913]; U2SURP (BioGRID) [PMID 35945219]; UBR4 (BioGRID) [PMID 26582913]; UBR5 (BioGRID) [PMID 26582913]; VIRMA (BioGRID) [PMID 29507755]; XPOT (BioGRID) [PMID 26582913].
DPF3 interacts with YWHAQ (BioGRID) [PMID 35945219].
DPF3 is in a complex with ACTB (IntAct) [PMID 9843504, 9845365, 10884406, 11073988, 11790558, 12620226 and 5 more]; ACTL6A (IntAct) [PMID 9843504, 9845365, 10884406, 11073988, 11790558, 12620226 and 5 more]; ACTL6B (IntAct) [PMID 9843504, 9845365, 10884406, 11073988, 11790558, 12620226 and 5 more]; ARID1A (IntAct) [PMID 9843504, 9845365, 10884406, 11073988, 11790558, 12620226 and 4 more]; ARID1B (IntAct) [PMID 9843504, 9845365, 10884406, 11073988, 11790558, 12620226 and 5 more]; DPF1 (IntAct) [PMID 9843504, 9845365, 10884406, 11073988, 11790558, 12620226 and 5 more]; SMARCA2 (IntAct) [PMID 9843504, 9845365, 10884406, 11073988, 11790558, 12620226 and 5 more]; SMARCA4 (IntAct) [PMID 9843504, 9845365, 10884406, 11073988, 11790558, 12620226 and 5 more]; SMARCB1 (IntAct) [PMID 9843504, 9845365, 10884406, 11073988, 11790558, 12620226 and 5 more]; SMARCC1 (IntAct) [PMID 9843504, 9845365, 10884406, 11073988, 11790558, 12620226 and 5 more]; SMARCC2 (IntAct) [PMID 9843504, 9845365, 10884406, 11073988, 11790558, 12620226 and 5 more]; SMARCD1 (IntAct) [PMID 9843504, 9845365, 10884406, 11073988, 11790558, 12620226 and 5 more]; SMARCD2 (IntAct) [PMID 9843504, 9845365, 10884406, 11073988, 11790558, 12620226 and 5 more]; SMARCD3 (IntAct) [PMID 9843504, 9845365, 10884406, 11073988, 11790558, 12620226 and 5 more]; SMARCE1 (IntAct) [PMID 9843504, 9845365, 10884406, 11073988, 11790558, 12620226 and 5 more].